Gene set: Top 500 downregulated genes in mouse D1 cardiomyocytes with SARS-CoV-2 infection from GEO GSE162113
Species: Mus musculus
Database: Enrichr library COVID-19 Related Gene Sets 2021
Study: GSE162113
Set type: gene sets from coronavirus studies: infection signatures, host interactors and screen hits
Resource: https://maayanlab.cloud/covid19/

Genes (465):
Ogg1, Aco2, Ppip5k1, Mpi, Anapc5, Ubl5, Cks1b, Cog4, Snrnp25, Nrep, Ndrg2, Cox17, Ppp1r14c, Zwint, Ak2, Ncbp2, Efnb3, Phb1, Pebp1, Eri3, Moxd1, Kif20a, Ndufv1, Vps29, Jpt2,
Mapda, Ppcs, Usp5, Prnp, Tpd52l2, Sri, Sapcd2, Atraid, Elp6, Carhsp1, Tmem50a, Galm, Glg1, Cps1, Ncam1, Smug1, Slirp, Hirip3, Olfml3, Slc22a17, Spa17, Trappc1, Matn2, Mllt11, Pigp,
Cycs, Commd7, TMEM14B, Ubb, Lrrc10, Ufc1, Mcm3, Marcksl1, Elac2, Mccc1, Vps45, Tmem143, Pradc1, Ccdc167, Snrpd2, Ptgr1, Nap1l2, APOBEC3C, Pnkd, Fahd1, Slc25a11, fh, Dek, Taf11, Rxrg,
Hmgb2, Cstf2, Ghitm, Actr10, Maged2, Fech, Dhfr, Tkfc, Actc1, Hsp90aa1, Prkaca, Erh, Spc25, Mrpl15, Larp7, Cirbp, Atxn7l3b, Hsbp1, Txn2, Trim45, Morf4l1, Tmem69, Acad8, Eid1, Nap1l3,
Hsdl2, Parp1, Atf6b, Srl, Rnf181, Idh3b, Ndufa6, Arhgap1, Gpc4, Tm7sf2, Nrp2, EIF2S3, Aplp2, Ttll1, Lancl1, Igfbp5, Hagh, Rmi2, Myl4, Ganab, Odam, Sfrp5, Pgrmc1, Rcc1l, Acot13,
Cuedc2, G6pc3, Triobp, Immt, Slc30a9, Ldhb, Bex3, Ifi27, Clybl, Ggct, Nif3l1, Adprhl1, Abat, Sod2, Acat1, Gatm, Smyd1, Uqcr11, Agpat1, Akr1b1, Arl3, Ube2l3, Mims2, Ap2m1, Col2a1,
Atp2b4, Psmb3, Ndufaf1, Clic4, Ldoc1, Med29, Mdh2, Anxa6, Dkk3, Galnt11, Ctnnb1, Paip2, Cep70, Oaz1, Atpaf1, Fig4, Mre11a, Hnrnpa2b1, Agbl5, Smim30, Gss, Cttn, Spag5, Gins2, Tstd1,
Htatsf1, Nup107, Pold2, Etfa, Sh3bgr, Msh2, Srp14, Pcyt1b, Pdk1, Lrrn3, Dync1i2, Hspb7, Sms, Myl9, Aifm1, Thyn1, Abhd11, Pdhb, Slc39a7, Rrm1, Snca, Got1, Actr1a, CTSV, Eif2b1,
Prdx2, Nptn, Aamdc, Wls, Coa3, Col9a1, Aamp, Pmpca, Sf3b5, Ndufa2, Spryd4, Dcakd, Kctd12, Ubqln2, Parm1, Banf1, Zfand6, Ppp5c, Rsad1, Itgb1bp2, Rnf20, Ndufa1, Psmd4, Timmdc1, Ube2t,
Ndufs6, Anln, Ypel1, Dpp3, Slc8a1, Gstm4, Ndufa10, Pld3, Idh2, Rbbp7, Tnnt2, Rtl8c, Hs6st2, Blcap, Atp6v1g2, Lman2, Tsfm, Mcm2, Dmac1, Mcm4, Prdx1, Rfc2, Prdx3, Rmdn1, Wnt2,
Mlec, Urod, Dmac2, Pcna, Bsg, Fancl, Fkbp3, Adh5, Fbxl22, Nid2, Nipsnap3a, Psmb5, Ckmt2, Asb2, Eif3i, Psap, Mrpl33, Mdh1, Ifit1, Ndufa8, Mcm6, Atp1b2, Prmt2, Camk2a, Echs1,
Heph, Dpcd, Lsm3, Hadhb, Pam, Cpe, Vdac3, COA1, Trip13, Slc30a3, Park7, Uqcrc1, Pttg1ip, Tpi1, Ing4, Nbdy, Sdha, Ndufb3, Uqcr10, Tcta, Dcaf11, Foxred2, Trmt2b, Acaa2, Vcam1,
Parp4, Klhdc3, Pttg1, Trh, Slc25a20, Hmgn3, Srr, Gins4, Brca1, Tpgs2, Fxyd6, Kcnip2, Snu13, Prkdc, Tpm1, Pbxip1, Msrb2, Gadl1, Eef1a1, Gpx3, Cpvl, Psmb7, Ndufb4, Tnni1, Rpa2,
Psmc3, Pef1, Vwa5a, Hltf, Adi1, Arv1, Nusap1, Hnrnpr, Pmvk, PNPLA4, Nedd8, Tsr2, Frem2, Rogdi, Pgk1, Ccnb2, Ppic, Fbxw2, Tuba1b, Taf9b, Hnrnpm, Stmn1, Mrpl16, Eci2, Gfm2,
Lgals3bp, Skp1, Tmod1, Ogfod3, Selenow, Srsf5, Kpna2, Zcchc17, Cops6, Smpx, Ppp2r1a, Mdk, Asf1b, Chtf8, Aldh7a1, Gtf2h5, Ahcy, Bbs2, Pcdhb5, Smc2, Prps1, Dars2, Hmgn5, Arl6ip5, Hmgb3,
Stum, Pdha1, Cmas, Psme1, Idh3g, Cdca3, Fkbp1a, Eny2, Gja5, Tmem106c, Sae1, Csrp2, Gm2a, Ntan1, Nutf2, Chchd7, Klhdc9, Mrpl20, Tk1, Corin, Usb1, Ppp2r5d, Slc16a1, Qdpr, Zdhhc16,
Hrc, Nipsnap2, Etfdh, Chchd10, Dazap2, Mcm5, Atp1a3, Cacybp, Fen1, Susd5, Ost4, Atp6v0e2, Lsm4, Calcoco1, Cpt2, Foxred1, Ndn, Mfge8, Gstm2, Babam1, Coxfa4, Ddb1, Anp32a, Dld, FAM104B,
Hnrnpab, Col22a1, Psmb6, Psenen, Astn2, Chek2, Commd9, Tubb4b, Dpysl3, Stx8, Ndufs2, Pnma8a, Atp1a2, Hnrnph2, Pfkp, Ppp1r1a, Ercc1, Kif14, Lmnb1, Unc45b, Pkia, Nubpl, Fbxo9, Bckdhb, Pgm5,
Rab5b, Pccb, Trappc6a, Timm8b, Nek2, Lap3, Pex19, Ndufb10, Rpa1, Mtfr1l, Cd99l2, Lrpap1, Nop10, Nasp, Dtymk
